Kinase: MAP3K4 (mitogen-activated protein kinase kinase kinase 4)
Species: Homo sapiens
Database: KEA3, PhosphoSitePlus 2021 library
Content: substrates from PhosphoSitePlus

Substrates (1):
- MAP3K4 (mitogen-activated protein kinase kinase kinase 4)
